HCAR1 (Homo sapiens): relations recorded in MSigDB transcription factor motif sets

HCAR1 has its expression controlled by ETS2; FOXA1; FOXO4; GTF2A1; GTF2A2; HNF4A.